microRNA: gga-miR-30e-3p
Species: Gallus gallus
Database: miRDB v6.0
Method: targets predicted by MirTarget, scored from 50 to 100; a score above 80 is most likely real

Predicted targets, score 80 to 90 (111):
- ANGEL1 (angel homolog 1)
- AOX2 (aldehyde oxidase 2)
- AQP9 (aquaporin 9)
- ARMC10 (armadillo repeat containing 10)
- ASH2L (ASH2 like histone lysine methyltransferase complex subunit)
- ATXN3 (ataxin 3)
- BFAR (bifunctional apoptosis regulator)
- BRD9 (bromodomain containing 9)
- BTG4 (BTG anti-proliferation factor 4)
- C12orf75 (chromosome 12 open reading frame 75)
- C9orf72 (C9orf72-SMCR8 complex subunit homolog)
- CACNG5 (calcium voltage-gated channel auxiliary subunit gamma 5)
- CDC23 (cell division cycle 23)
- CDC73 (cell division cycle 73)
- CLCN4 (chloride voltage-gated channel 4)
- CNIH3 (cornichon family AMPA receptor auxiliary protein 3)
- CNTNAP4 (contactin associated protein 4)
- COL12A1 (collagen type XII alpha 1 chain)
- COL19A1 (collagen type XIX alpha 1 chain)
- CRISPLD1 (cysteine rich secretory protein LCCL domain containing 1)
- CRYBA1 (crystallin beta A1)
- CSRNP1 (cysteine and serine rich nuclear protein 1)
- CYBRD1 (cytochrome b reductase 1)
- DENND4C (DENN domain containing 4C)
- DIMT1 (DIM1 dimethyladenosine transferase 1 homolog)
- DLEC1 (deleted in lung and esophageal cancer 1)
- DSG4 (desmoglein 4)
- DYNLRB1 (dynein light chain roadblock-type 1)
- EFCAB11 (EF-hand calcium binding domain 11)
- EIF1AX (eukaryotic translation initiation factor 1AX)
- EIF2AK2 (eukaryotic translation initiation factor 2 alpha kinase 2)
- ELP4 (elongator acetyltransferase complex subunit 4)
- EPHA1 (EPH receptor A1)
- EPHA6 (EPH receptor A6)
- ERAP1 (endoplasmic reticulum aminopeptidase 1)
- FAM114A2 (family with sequence similarity 114 member A2)
- FANCG (Fanconi anemia complementation group G)
- FAS (Fas cell surface death receptor)
- FDX1 (ferredoxin 1)
- FEM1A (fem-1 homolog A)
- FGL1B (fibrinogen like 1B)
- FLT4 (fms related tyrosine kinase 4)
- FREM1 (FRAS1 related extracellular matrix 1)
- FXR1 (FMR1 autosomal homolog 1)
- GALNT7 (polypeptide N-acetylgalactosaminyltransferase 7)
- GGA3 (golgi associated, gamma adaptin ear containing, ARF binding protein 3)
- GHRL (ghrelin/obestatin prepropeptide)
- GPAT3 (glycerol-3-phosphate acyltransferase 3)
- ID2 (inhibitor of DNA binding 2, HLH protein)
- INSIG1 (insulin induced gene 1)
- ITGB8 (integrin subunit beta 8)
- KATNBL1 (katanin regulatory subunit B1 like 1)
- KDSR (3-ketodihydrosphingosine reductase)
- KMT5B (lysine methyltransferase 5B)
- LEO1 (LEO1 homolog, Paf1/RNA polymerase II complex component)
- LNP1 (leukemia NUP98 fusion partner 1)
- LOC418414 (uncharacterized LOC418414)
- LOC768416 (uncharacterized LOC768416)
- LRRC32 (leucine rich repeat containing 32)
- MAEA (macrophage erythroblast attacher, E3 ubiquitin ligase)
- MESDC2 (mesoderm development candidate 2)
- MYO3B (myosin IIIB)
- MYPN (myopalladin)
- NAP1L4 (nucleosome assembly protein 1 like 4)
- NKRF (NFKB repressing factor)
- NME7 (NME/NM23 family member 7)
- NUP50 (nucleoporin 50)
- P2RY8 (purinergic receptor P2Y8)
- PDE3A (phosphodiesterase 3A)
- PDK4 (pyruvate dehydrogenase kinase 4)
- PERPB (p53 apoptosis effector related to PMP22 B)
- PFKP (phosphofructokinase, platelet)
- PHLDA2 (pleckstrin homology like domain family A member 2)
- PIGN (phosphatidylinositol glycan anchor biosynthesis class N)
- PPARA (peroxisome proliferator activated receptor alpha)
- PRDM11 (PR/SET domain 11)
- PRR16 (proline rich 16)
- PTPDC1 (protein tyrosine phosphatase domain containing 1)
- PTPN21 (protein tyrosine phosphatase non-receptor type 21)
- PTPN3 (protein tyrosine phosphatase, non-receptor type 3)
- RAPGEF2 (Rap guanine nucleotide exchange factor 2)
- RBM45 (RNA binding motif protein 45)
- SALL1 (spalt like transcription factor 1)
- SEL1L (SEL1L ERAD E3 ligase adaptor subunit)
- SERTAD2 (SERTA domain containing 2)
- SH3KBP1 (SH3 domain containing kinase binding protein 1)
- SNAI2 (snail family transcriptional repressor 2)
- SNAP91 (synaptosome associated protein 91)
- SNTG1 (syntrophin gamma 1)
- SP3 (Sp3 transcription factor)
- SPIA4 (serpin family A member 1)
- SSR1 (signal sequence receptor subunit 1)
- STRAP (serine/threonine kinase receptor associated protein)
- TAB3 (TGF-beta activated kinase 1/MAP3K7 binding protein 3)
- TAF1D (TATA-box binding protein associated factor, RNA polymerase I subunit D)
- TNFAIP1 (TNF alpha induced protein 1)
- TP53INP2 (tumor protein p53 inducible nuclear protein 2)
- TRAPPC8 (trafficking protein particle complex 8)
- TRIM59 (tripartite motif containing 59)
- TRUB1 (TruB pseudouridine synthase family member 1)
- TWF1 (twinfilin actin binding protein 1)
- UBIAD1 (UbiA prenyltransferase domain containing 1)
- UBXN7 (UBX domain protein 7)
- VEPH1 (ventricular zone expressed PH domain containing 1)
- VGLL3 (vestigial like family member 3)
- VLDLR (very low density lipoprotein receptor)
- WDR11 (WD repeat domain 11)
- WFS1 (wolframin ER transmembrane glycoprotein)
- YPEL1 (yippee like 1)
- ZAP1 (zinc finger antiviral protein 1)
- ZBTB44 (zinc finger and BTB domain containing 44)

Predicted targets, score 90 to 100 (52):
ABLIM2, ACCSL, ACOT7, ADAMTS5, AUH, CCDC117, CCDC186, CD164, CELF2, CENPM, CENPW, CLASP2, CLOCK, DARS, EPRS, ETNPPL, EVI5, GID8, GNA14, GPX8, GZF1, HLCS, HNRNPH3, HSD17B11, HSD17B13,
KDM7A, KMT2C, LMO4, LOC121106448, MEGF10, MINAR1, NARFL, PARD6B, PCDH7, PHC3, PHF6, PUDP, RALA, ROCK2, SEMA3E, SGTB, SLC6A11, SMG1, SPTLC3, ST7, TXLNB, UBE2K, VAPA, VCAN, WWC3,
XKR6, ZDHHC21

Transcript models since retired from RefSeq, score 80 or more (156):
XM_415450, XM_015288020, XM_004949290, XM_015280453, XM_015279833, XM_015278775, XM_004937725, XM_015291974, XM_015288799, XM_004940450, XM_015284645, XM_015291678, XM_015289726, XM_015284009, XM_004939692, XM_015278174, XM_015281308, XM_015277123, XM_015288794, XM_015284655, XM_015281943, XM_015278844, XM_015288813, XM_015288018, XM_015278173,
XM_418290, XM_015280557, XM_015292012, XM_015284639, XM_015284656, XM_015281944, XM_015288026, XM_001233098, XM_015274162, XM_015284560, XM_015285552, XM_015281094, XM_015280091, XM_015291792, XM_015278765, XM_015302242, XM_015280450, XM_015278687, XM_004938345, XM_015281230, XM_015275998, XM_015295686, XM_015278175, XM_015288805, XM_015274166,
XM_015290845, XM_015280448, XM_015290852, XM_015289679, XM_015291676, XM_015278708, XM_015289941, XM_015284649, XM_015288356, XM_015281229, XM_004937723, XM_015283651, XM_015292001, XM_015283642, XM_015284640, XM_015285396, XM_004949410, XM_015284660, XM_015284661, XM_015281227, XM_015278176, XM_004936599, XM_004937731, XM_015280559, XM_015291794,
XM_015284653, XM_015281222, XM_015291850, XM_015272705, XM_015278177, XM_015284806, XM_015278178, XM_015289678, XM_419550, XM_015287341, XM_015291659, XM_015283610, XM_015280446, XM_015284641, XM_015290848, XM_015284654, XM_004949283, XM_004943551, XM_004943553, XM_015280444, XM_015280558, XM_015280105, XM_015283984, XM_004944548, XM_015284647,
XM_015280196, XM_015281946, XM_004942018, XM_015291599, XM_004935297, XM_015280451, XM_015284642, XM_015298002, XM_015291793, XM_015287395, XM_004949280, XM_015289677, XM_015295688, XM_015280562, XM_015284651, XM_015288019, XM_015291797, XM_015278895, XM_015284652, XM_015284644, XM_015277124, XM_015278728, XM_422361, XM_004949286, XM_015280445,
XM_015281226, XM_015281224, XM_015290375, XM_015294191, XM_015284643, XM_015280452, XM_004949285, XM_015284650, XM_015280443, XM_015275131, XM_015290847, XM_015284658, XM_015288956, XM_015296719, XM_004949282, XM_015281223, XM_004949288, XM_004949281, XM_015280560, XM_015281947, XM_004949289, XM_015290853, XM_015281228, XM_015289942, XM_004941066,
XM_015286823, XM_004937722, XM_015284659, XM_015281945, XM_015278179, XM_001233410
